Gene list: Angiosarcoma of the liver
Species: Homo sapiens
Database: Enrichr library Rare Diseases AutoRIF Gene Lists
Set type: genes associated with a disease
Resource: https://amp.pharm.mssm.edu/geneshot/

Genes (128):
- ABO (ABO, alpha 1-3-N-acetylgalactosaminyltransferase and alpha 1-3-galactosyltransferase)
- ACTA2 (actin alpha 2, smooth muscle)
- ADAR (adenosine deaminase RNA specific)
- AFP (alpha fetoprotein)
- AGA (aspartylglucosaminidase)
- ALK (ALK receptor tyrosine kinase)
- ANG (angiogenin)
- ASL (argininosuccinate lyase)
- ATRX (ATRX chromatin remodeler)
- BAD (BCL2 associated agonist of cell death)
- BCR (BCR activator of RhoGEF and GTPase)
- BOLL (boule RNA binding protein)
- C2 (complement C2)
- C5 (complement C5)
- CA2 (carbonic anhydrase 2)
- CAD (carbamoyl-phosphate synthetase 2, aspartate transcarbamylase, and dihydroorotase)
- CAMTA1 (calmodulin binding transcription activator 1)
- CARS1 (cysteinyl-tRNA synthetase 1)
- CCS (copper chaperone for superoxide dismutase)
- CD163 (CD163 molecule)
- CD34 (CD34 molecule)
- CD36 (CD36 molecule (CD36 blood group))
- CD68 (CD68 molecule)
- CD99 (CD99 molecule (Xg blood group))
- CDK1 (cyclin dependent kinase 1)
- CDK4 (cyclin dependent kinase 4)
- CDK6 (cyclin dependent kinase 6)
- CDKN1A (cyclin dependent kinase inhibitor 1A)
- CDKN2A (cyclin dependent kinase inhibitor 2A)
- CDKN2C (cyclin dependent kinase inhibitor 2C)
- CEACAM5 (CEA cell adhesion molecule 5)
- CGA (glycoprotein hormones, alpha polypeptide)
- CIT (citron rho-interacting serine/threonine kinase)
- CLC (Charcot-Leyden crystal galectin)
- CLDN5 (claudin 5)
- COIL (coilin)
- COL18A1 (collagen type XVIII alpha 1 chain)
- CRP (C-reactive protein)
- CTNNB1 (catenin beta 1)
- CXCL10 (C-X-C motif chemokine ligand 10)
- CYP2E1 (cytochrome P450 family 2 subfamily E member 1)
- DAXX (death domain associated protein)
- DLC1 (DLC1 Rho GTPase activating protein)
- EGFR (epidermal growth factor receptor)
- EPC1 (enhancer of polycomb 1)
- EPCAM (epithelial cell adhesion molecule)
- EPHB4 (EPH receptor B4)
- EPO (erythropoietin)
- ERG (ETS transcription factor ERG)
- F2 (coagulation factor II, thrombin)
- F8 (coagulation factor VIII)
- FGF2 (fibroblast growth factor 2)
- FGFR4 (fibroblast growth factor receptor 4)
- FLI1 (Fli-1 proto-oncogene, ETS transcription factor)
- FRY (FRY microtubule binding protein)
- GAA (alpha glucosidase)
- GAN (gigaxonin)
- GDA (guanine deaminase)
- GHR (growth hormone receptor)
- GNA11 (G protein subunit alpha 11)
- GNA14 (G protein subunit alpha 14)
- GNAQ (G protein subunit alpha q)
- GPT (glutamic--pyruvic transaminase)
- GSTP1 (glutathione S-transferase pi 1)
- GUSB (glucuronidase beta)
- HCCS (holocytochrome c synthase)
- HIF1A (hypoxia inducible factor 1 subunit alpha)
- HP (haptoglobin)
- HRAS (HRas proto-oncogene, GTPase)
- ICAM1 (intercellular adhesion molecule 1)
- KDR (kinase insert domain receptor)
- KIT (KIT proto-oncogene, receptor tyrosine kinase)
- KRAS (KRas proto-oncogene, GTPase)
- KY (kyphoscoliosis peptidase)
- LAT (linker for activation of T cells)
- LOX (lysyl oxidase)
- LPO (lactoperoxidase)
- MAL (mal, T cell differentiation protein (MAL blood group))
- MAML2 (mastermind like transcriptional coactivator 2)
- MARCO (macrophage receptor with collagenous structure)
- MDM2 (MDM2 proto-oncogene)
- MIB1 (MIB E3 ubiquitin protein ligase 1)
- MKI67 (marker of proliferation Ki-67)
- MOS (MOS proto-oncogene, serine/threonine kinase)
- MTOR (mechanistic target of rapamycin kinase)
- MYC (MYC proto-oncogene, bHLH transcription factor)
- NES (nestin)
- NODAL (nodal growth differentiation factor)
- NOTCH1 (notch receptor 1)
- NRDC (nardilysin convertase)
- OAT (ornithine aminotransferase)
- OSCAR (osteoclast associated Ig-like receptor)
- PCNA (proliferating cell nuclear antigen)
- PDCD1 (programmed cell death 1)
- PDGFRA (platelet derived growth factor receptor alpha)
- PDPN (podoplanin)
- PGF (placental growth factor)
- PHC2 (polyhomeotic homolog 2)
- PIGF (phosphatidylinositol glycan anchor biosynthesis class F)
- PIK3CA (phosphatidylinositol-4,5-bisphosphate 3-kinase catalytic subunit alpha)
- PIP (prolactin induced protein)
- PLCG1 (phospholipase C gamma 1)
- POLE (DNA polymerase epsilon, catalytic subunit)
- POMC (proopiomelanocortin)
- PPP1R1B (protein phosphatase 1 regulatory inhibitor subunit 1B)
- PROX1 (prospero homeobox 1)
- PSMD10 (proteasome 26S subunit, non-ATPase 10)
- PTBP1 (polypyrimidine tract binding protein 1)
- PTEN (phosphatase and tensin homolog)
- REN (renin)
- SHH (sonic hedgehog signaling molecule)
- SLC2A1 (solute carrier family 2 member 1)
- SRI (sorcin)
- STAR (steroidogenic acute regulatory protein)
- TANK (TRAF family member associated NFKB activator)
- TERT (telomerase reverse transcriptase)
- TFE3 (transcription factor binding to IGHM enhancer 3)
- TG (thyroglobulin)
- TNF (tumor necrosis factor)
- TNFAIP3 (TNF alpha induced protein 3)
- TP53 (tumor protein p53)
- TSC1 (TSC complex subunit 1)
- TSC2 (TSC complex subunit 2)
- VHL (von Hippel-Lindau tumor suppressor)
- VWF (von Willebrand factor)
- WWTR1 (WW domain containing transcription regulator 1)
- YAP1 (Yes1 associated transcriptional regulator)
- ZNF331 (zinc finger protein 331)
